Set: Pyruvaldehyde
Species: Homo sapiens
Database: Harmonizome dataset HMDB Metabolites of Enzymes
Link: http://www.hmdb.ca/metabolites/HMDB01167
Set type: metabolite
Association: protein-metabolite associations by manual literature curation
Measurement: association by literature curation

Genes (10):
- AKR1B1 (aldo-keto reductase family 1 member B)
- AKR1B10 (aldo-keto reductase family 1 member B10)
- AOC2 (amine oxidase copper containing 2)
- AOC3 (amine oxidase copper containing 3)
- CEL (carboxyl ester lipase)
- GLO1 (glyoxalase I)
- GRHPR (glyoxylate and hydroxypyruvate reductase)
- MAOA (monoamine oxidase A)
- MAOB (monoamine oxidase B)
- RDH13 (retinol dehydrogenase 13)
